Organism: Caenorhabditis elegans
Source: Alliance of Genome Resources curated wild-type expression (part 2 of 18)
Further genes annotated only to more specific terms: 1231

Genes expressed here, continued:
- odr-10: (Nematoda Life Stage, expression assay) PMID:24603482; (Nematoda Life Stage, in situ reporter) PMID:20980383
- him-17 (High Incidence of Males (increased X chromosome loss)): (Nematoda Life Stage, in situ reporter) PMID:15315757; (blastula embryo Ce, in situ reporter) PMID:15315757; 4 more
- dbt-1: (Nematoda Life Stage, in situ reporter) PMID:26683372
- miro-1: (adult Ce, in situ reporter) PMID:15338614; (larva Ce, in situ reporter) PMID:15338614
- smi-1: (L2 larva Ce, in situ reporter) PMID:16964508; (Nematoda Life Stage, in situ reporter) PMID:16964508; 5 more
- unc-122 (Olfactomedin-like domain-containing protein): (Nematoda Life Stage, in situ reporter) PMID:14999070; (adult Ce, in situ reporter) PMID:15338614; 1 more
- cyp-34A9: (adult Ce, in situ reporter) PMID:15338614; (larva Ce, in situ reporter) PMID:15338614
- mcp-1 (GDP-D-glucose phosphorylase 1): (L3 larva Ce, in situ reporter) PMID:21507950; (embryo Ce, in situ reporter) PMID:21507950; 4 more
- ztf-16: (adult Ce, in situ reporter) PMID:15338614; (Nematoda Life Stage, in situ reporter) PMID:22298710; 4 more
- xbx-4: (Nematoda Life Stage, in situ reporter) PMID:34731674
- act-4: (L4 larva Ce, in situ reporter) PMID:8406009; (Nematoda Life Stage, in situ reporter) PMID:22901814; 4 more
- Y73C8B.1: (larva Ce, in situ reporter) PMID:15338614; (adult Ce, in situ reporter) PMID:15338614
- ubxn-2: (larva Ce, in situ reporter) PMID:15338614; (adult Ce, RT-PCR) PMID:17498661; 13 more
- B0272.4: (adult Ce, RNA in situ) PMID:7581456; (L1 larva Ce, RNA in situ) PMID:7581456; 3 more
- magi-1: (Nematoda Life Stage, immunohistochemistry) PMID:22981773; (Nematoda Life Stage, immunohistochemistry) PMID:19242552; 6 more
- set-16: (larva Ce, in situ reporter) PMID:15338614; (adult Ce, in situ reporter) PMID:15338614
- F18A1.7: (adult Ce, RNA in situ) PMID:16854972
- gcy-18: (adult Ce, in situ reporter) PMID:15338614; (Nematoda Life Stage, in situ reporter) PMID:16415369; 1 more
- mom-5 (Protein mom-5): (Nematoda Life Stage, in situ reporter) PMID:15620652; (embryo Ce, in situ reporter) PMID:24401370; 2 more
- ntl-2.1 (NOT2/NOT3/NOT5 C-terminal domain-containing protein): (adult Ce, in situ reporter) PMID:15338614; (larva Ce, in situ reporter) PMID:15338614
- Y119D3B.14: (larva Ce, in situ reporter) PMID:15338614; (adult Ce, in situ reporter) PMID:15338614
- lin-17: (Nematoda Life Stage, in situ reporter) PMID:22464329; (Nematoda Life Stage, in situ reporter) PMID:24401370; 10 more
- ZK512.4: (adult Ce, in situ reporter) PMID:17244357; (L4 larva Ce, in situ reporter) PMID:17244357; 4 more
- mina-1: (Nematoda Life Stage, in situ reporter) PMID:30728462
- erd-2.1: (adult Ce, in situ reporter) PMID:15338614; (larva Ce, in situ reporter) PMID:15338614
- nra-4 (Nicotinic receptor-associated protein 4): (Nematoda Life Stage, in situ reporter) PMID:19609303; (adult Ce, in situ reporter) PMID:15338614; 2 more
- lin-4: (adult Ce, RT-PCR) PMID:23599497; (4-7 days post-L4 adult hermaphrodite Ce, in situ reporter) PMID:16373574; 26 more
- col-18: (adult Ce, expression assay) PMID:2983191
- talp-3: (Nematoda Life Stage, in situ reporter) PMID:32366837
- col-17: (L4 larva Ce, expression assay) PMID:2983191; (dauer larva Ce, expression assay) PMID:2983191; 1 more
- Y54G2A.18: (adult Ce, in situ reporter) PMID:15338614; (larva Ce, in situ reporter) PMID:15338614
- nhr-71: (L2 larva Ce, in situ reporter) PMID:17244357; (adult Ce, in situ reporter) PMID:17244357; 8 more
- acs-19: (L2 larva Ce, in situ reporter) PMID:11997343; (larva Ce, in situ reporter) PMID:15338614; 5 more
- smgl-1: (adult Ce, in situ reporter) PMID:15338614; (larva Ce, in situ reporter) PMID:15338614; 1 more
- grd-14: (L2 larva Ce, in situ reporter) PMID:17076889; (L4 larva Ce, in situ reporter) PMID:17076889; 5 more
- car-1: (Nematoda Life Stage, immunohistochemistry) PMID:16267265; (Nematoda Life Stage, immunohistochemistry) PMID:16247027; 3 more
- stn-1: (2-fold embryo Ce, in situ reporter) PMID:14499607; (adult Ce, in situ reporter) PMID:15338614; 8 more
- mage-1 (MAGE domain-containing protein): (embryo Ce, in situ reporter) PMID:11997343
- ifo-1 (Intermediate Filament Organize): (Nematoda Life Stage, immunohistochemistry) PMID:22510987
- egl-46: (Nematoda Life Stage, in situ reporter) PMID:11274062; (adult Ce, in situ reporter) PMID:12954713; 2 more
- nhr-42: (L4 larva Ce, in situ reporter) PMID:17244357; (L2 larva Ce, in situ reporter) PMID:17244357; 5 more
- lgc-56: (larva Ce, in situ reporter) PMID:15338614; (adult Ce, in situ reporter) PMID:15338614
- tat-2: (L4 larva Ce, in situ reporter) PMID:22438816; (L1 larva Ce, in situ reporter) PMID:22438816; 3 more
- asps-1: (Nematoda Life Stage, in situ reporter) PMID:21611156; (larva Ce, in situ reporter) PMID:21611156; 6 more
- tni-4: (L4 larva Ce, RNA in situ) PMID:14747334; (3-fold embryo Ce, in situ reporter) PMID:15743415; 12 more
- haf-6: (Nematoda Life Stage, immunohistochemistry) PMID:16723499; (Nematoda Life Stage, in situ reporter) PMID:16723499
- smf-3: (L4 larva Ce, in situ reporter) PMID:19924247; (L3 larva Ce, in situ reporter) PMID:19924247; 8 more
- srab-5: (adult Ce, in situ reporter) PMID:15338614; (larva Ce, in situ reporter) PMID:15338614
- rpt-4: (larva Ce, in situ reporter) PMID:15338614; (adult Ce, in situ reporter) PMID:15338614
- cel-1: (adult Ce, in situ reporter) PMID:15338614; (larva Ce, in situ reporter) PMID:15338614
- cyc-2.1: (larva Ce, in situ reporter) PMID:23804750; (adult Ce, in situ reporter) PMID:23804750
- mip-2: (Nematoda Life Stage, expression assay) PMID:34223818
- spe-39: (Nematoda Life Stage, immunohistochemistry) PMID:14504223; (adult Ce, immunohistochemistry) PMID:14504223
- agr-1: (embryo Ce, immunohistochemistry) PMID:17710131; (fully-elongated embryo Ce, in situ reporter) PMID:17710131; 16 more
- inx-9: (fully-elongated embryo Ce, in situ reporter) PMID:19621339; (3-fold embryo Ce, in situ reporter) PMID:19621339; 7 more
- mir-246: (L2 larva Ce, RT-PCR) PMID:23599497; (L4 larva Ce, RT-PCR) PMID:23599497; 8 more
- nlp-9: (larva Ce, in situ reporter) PMID:17612406; (embryo Ce, in situ reporter) PMID:17612406
- R07G3.8: (adult Ce, in situ reporter) PMID:17244357; (adult Ce, in situ reporter) PMID:15338614; 5 more
- swsn-2.2: (enclosing embryo Ce, in situ reporter) PMID:23457234; (gastrulating embryo Ce, in situ reporter) PMID:23457234; 3 more
- lhpp-1 (Phospholysine phosphohistidine inorganic pyrophosphate phosphatase): (larva Ce, in situ reporter) PMID:15338614; (adult Ce, in situ reporter) PMID:15338614
- snap-29: (Nematoda Life Stage, in situ reporter) PMID:21613542; (L2 larva Ce, in situ reporter) PMID:11997343; 13 more
- grl-6 (Ground-like domain-containing protein): (larva Ce, in situ reporter) PMID:15338614
- cfi-1: (L2 larva Ce, immunohistochemistry) PMID:11959845; (adult Ce, immunohistochemistry) PMID:11959845; 7 more
- vem-1 (Protein vem-1): (L4 larva Ce, in situ reporter) PMID:15483120; (enclosing embryo Ce, in situ reporter) PMID:15483120; 7 more
- prdx-2: (L1 larva Ce, immunohistochemistry) PMID:19064914; (L4 larva Ce, immunohistochemistry) PMID:19064914; 17 more
- hum-1: (larva Ce, in situ reporter) PMID:15338614; (adult Ce, in situ reporter) PMID:15338614
- ceh-58 (Homeobox domain-containing protein): (L1 larva Ce, in situ reporter) PMID:17244357; (L3 larva Ce, in situ reporter) PMID:17244357; 4 more
- rml-4: (embryo Ce, in situ reporter) PMID:27009306
- F01D4.5: (Nematoda Life Stage, expression assay) PMID:31043480
- msra-1: (adult Ce, in situ reporter) PMID:19747232; (L4 larva Ce, in situ reporter) PMID:19747232; 4 more
- mir-230: (L2 larva Ce, northern) PMID:18981266; (L2 larva Ce, northern) PMID:12672692; 12 more
- ceh-86: (adult Ce, in situ reporter) PMID:15338614; (larva Ce, in situ reporter) PMID:15338614
- K02E10.4 (uncharacterized protein): (embryo Ce, in situ reporter) PMID:11997343
- vglu-2: (Nematoda Life Stage, expression assay) PMID:31776169
- nhr-25 (Nuclear hormone receptor family member nhr-25): (L3 larva Ce, in situ reporter) PMID:15314147; (late cleavage stage embryo Ce, in situ reporter) PMID:10772806; 36 more
- ceh-16: (gastrulating embryo Ce, immunohistochemistry) PMID:15659483; (enclosing embryo Ce, in situ reporter) PMID:15659483; 18 more
- ndg-4: (postembryonic Ce, in situ reporter) PMID:10488330
- mig-38: (larva Ce, in situ reporter) PMID:15338614; (L4 larva Ce, in situ reporter) PMID:22732572; 6 more
- noa-1: (larva Ce, in situ reporter) PMID:15338614; (adult Ce, in situ reporter) PMID:15338614
- ins-17: (all stages Ce, in situ reporter) PMID:23132577; (larva Ce, in situ reporter) PMID:15338614; 1 more
- unc-27: (L3 larva Ce, in situ reporter) PMID:15743415; (L3 larva Ce, in situ reporter) PMID:16624900; 23 more
- nhr-214: (L4 larva Ce, in situ reporter) PMID:17244357; (fully-elongated embryo Ce, in situ reporter) PMID:17244357; 4 more
- mir-84: (adult Ce, in situ reporter) PMID:17065234; (adult Ce, in situ reporter) PMID:23599497; 40 more
- acc-4: (embryo Ce, in situ reporter) PMID:17612406; (larva Ce, in situ reporter) PMID:17612406; 1 more
- cdk-2: (Nematoda Life Stage, in situ reporter) PMID:17115027
- vps-2: (adult Ce, in situ reporter) PMID:15338614; (adult Ce, in situ reporter) PMID:21611156; 3 more
- msp-47: (Nematoda Life Stage, immunohistochemistry) PMID:15975936
- shl-1: (L1 larva Ce, in situ reporter) PMID:11997343; (L2 larva Ce, in situ reporter) PMID:11997343; 5 more
- eva-1: (Nematoda Life Stage, in situ reporter) PMID:17901337; (Nematoda Life Stage, in situ reporter) PMID:21611156
- cnt-1: (Nematoda Life Stage, immunohistochemistry) PMID:25383666; (embryo Ce, immunohistochemistry) PMID:25383666; 1 more
- gid-1: (adult Ce, in situ reporter) PMID:15338614; (larva Ce, in situ reporter) PMID:15338614
- rsr-2: (Nematoda Life Stage, in situ reporter) PMID:23754964; (Nematoda Life Stage, immunohistochemistry) PMID:23754964
- tmem-107: (Nematoda Life Stage, in situ reporter) PMID:26595381
- elks-1: (Nematoda Life Stage, in situ reporter) PMID:17115039
- mat-3: (Nematoda Life Stage, in situ reporter) PMID:16049479
- elt-7: (adult Ce, in situ reporter) PMID:15338614; (Nematoda Life Stage, in situ reporter) PMID:22901814; 1 more
- fbf-1 (Fem-3 mRNA-binding factor 1): (L2 larva Ce, immunohistochemistry) PMID:12050669; (L3 larva Ce, immunohistochemistry) PMID:12050669; 8 more
- elmd-1: (Nematoda Life Stage, in situ reporter) PMID:37208194
- eol-1: (Nematoda Life Stage, in situ reporter) PMID:33264285; (adult Ce, in situ reporter) PMID:25274815
- mir-241: (L1 larva Ce, in situ reporter) PMID:18981266; (L1 larva Ce, in situ reporter) PMID:23599497; 32 more
- kel-20: (larva Ce, in situ reporter) PMID:15338614; (adult Ce, in situ reporter) PMID:15338614
- dhc-4: (larva Ce, in situ reporter) PMID:15338614
- pes-2.1: (embryo Ce, in situ reporter) PMID:8364222
- catp-8: (Nematoda Life Stage, expression assay) PMID:32905774; (Nematoda Life Stage, in situ reporter) PMID:34197450
- lid-1: (Nematoda Life Stage, in situ reporter) PMID:25202121
- pac-1: (L4 larva Ce, in situ reporter) PMID:11997343; (L2 larva Ce, in situ reporter) PMID:11997343; 7 more
- slc-25A18.1: (adult Ce, in situ reporter) PMID:15338614; (Nematoda Life Stage, in situ reporter) PMID:30573525; 1 more
- app-1: (L4 larva Ce, in situ reporter) PMID:11606206; (adult Ce, in situ reporter) PMID:11606206; 3 more
- lin-40: (Nematoda Life Stage, in situ reporter) PMID:11731470; (larva Ce, in situ reporter) PMID:15338614
- alh-13: (adult Ce, in situ reporter) PMID:15338614; (larva Ce, in situ reporter) PMID:15338614
- R07E5.4: (larva Ce, in situ reporter) PMID:15338614; (adult Ce, in situ reporter) PMID:15338614
- daf-9: (L2 larva Ce, in situ reporter) PMID:11782415; (L2 larva Ce, in situ reporter) PMID:15084462; 23 more
- rab-30: (larva Ce, in situ reporter) PMID:15338614; (adult Ce, in situ reporter) PMID:15338614
- egl-43: (embryo Ce, immunohistochemistry) PMID:10049362; (Nematoda Life Stage, immunohistochemistry) PMID:10049362
- flp-7: (Nematoda Life Stage, immunohistochemistry) PMID:12657671; (all stages Ce, RT-PCR) PMID:9685599
- eif-1.A: (larva Ce, in situ reporter) PMID:15338614; (adult Ce, in situ reporter) PMID:15338614
- cpg-1: (adult Ce, in situ reporter) PMID:11997343; (Nematoda Life Stage, expression assay) PMID:28576864; 6 more
- cnb-1 (EF-hand domain-containing protein;Protein phosphatase 2B regulatory subunit cnb-1): (Nematoda Life Stage, immunohistochemistry) PMID:12221132; (L4 larva Ce, immunohistochemistry) PMID:12221132; 28 more
- tmem-184: (L1 larva Ce, in situ reporter) PMID:11997343; (L2 larva Ce, in situ reporter) PMID:11997343; 4 more
- mag-1: (embryo Ce, in situ reporter) PMID:10656761
- rme-6: (Nematoda Life Stage, in situ reporter) PMID:15895077
- vwa-8: (adult Ce, in situ reporter) PMID:15338614; (Nematoda Life Stage, expression assay) PMID:32656508; 1 more
- fbxc-50: (adult Ce, RNA in situ) PMID:16854972
- ceh-2 (Homeobox protein ceh-2): (enclosing embryo Ce, immunohistochemistry) PMID:12810585; (elongating embryo Ce, immunohistochemistry) PMID:12810585; 25 more
- apb-3: (larva Ce, in situ reporter) PMID:15338614; (adult Ce, in situ reporter) PMID:15338614
- Y38E10A.2 (Cellulase): (adult Ce, in situ reporter) PMID:15338614; (larva Ce, in situ reporter) PMID:15338614
- lin-3: (L2 larva Ce, in situ reporter) PMID:21673654; (L2 larva Ce, in situ reporter) PMID:14660442; 14 more
- F47B7.2: (larva Ce, in situ reporter) PMID:15338614; (adult Ce, in situ reporter) PMID:15338614
- mab-23: (adult Ce, in situ reporter) PMID:12231628
- vit-2: (adult Ce, in situ reporter) PMID:10588660
- mls-1: (adult Ce, in situ reporter) PMID:17244357; (L3 larva Ce, in situ reporter) PMID:17244357; 4 more
- nhx-2 (Na(+)/H(+) exchanger protein 2): (fully-elongated embryo Ce, in situ reporter) PMID:11997343; (L4 larva Ce, in situ reporter) PMID:11997343; 9 more
- cct-2: (adult Ce, in situ reporter) PMID:15338614; (larva Ce, in situ reporter) PMID:15338614
- eif-6: (adult Ce, in situ reporter) PMID:15338614; (larva Ce, in situ reporter) PMID:15338614
- srb-8: (adult Ce, in situ reporter) PMID:15338614; (larva Ce, in situ reporter) PMID:15338614
- ama-1: (Nematoda Life Stage, in situ reporter) PMID:22901814; (embryo Ce, RNA in situ) PMID:7607073
- peb-1 (FLYWCH-type zinc finger-containing protein peb-1): (comma embryo Ce, immunohistochemistry) PMID:15581870; (2-fold embryo Ce, in situ reporter) PMID:11203704; 27 more
- pitp-1: (Nematoda Life Stage, in situ reporter) PMID:21502506
- cpb-3: (Nematoda Life Stage, in situ reporter) PMID:25673135; (larva Ce, in situ reporter) PMID:15338614; 2 more
- sut-2: (Nematoda Life Stage, in situ reporter) PMID:19273536; (adult Ce, RNA in situ) PMID:16854972; 1 more
- grl-19: (larva Ce, in situ reporter) PMID:15338614; (adult Ce, in situ reporter) PMID:15338614
- myo-1: (L3 larva Ce, immunohistochemistry) PMID:3320053; (embryo Ce, immunohistochemistry) PMID:3320053; 4 more
- B0336.7: (L3 larva Ce, in situ reporter) PMID:11997343; (L2 larva Ce, in situ reporter) PMID:11997343; 3 more
- F58E6.11: (embryo Ce, in situ reporter) PMID:21740898; (adult Ce, in situ reporter) PMID:21740898; 4 more
- F08F8.9: (adult Ce, in situ reporter) PMID:15338614; (larva Ce, in situ reporter) PMID:15338614
- ppk-3 (1-phosphatidylinositol-3-phosphate 5-kinase): (Nematoda Life Stage, in situ reporter) PMID:16801682; (adult Ce, in situ reporter) PMID:15338614; 9 more
- dct-6: (adult Ce, in situ reporter) PMID:15338614; (larva Ce, in situ reporter) PMID:15338614
- zag-1: (comma embryo Ce, in situ reporter) PMID:17244357; (Nematoda Life Stage, in situ reporter) PMID:12835395; 26 more
- isp-1 (Cytochrome b-c1 complex subunit Rieske, mitochondrial): (larva Ce, in situ reporter) PMID:15338614; (adult Ce, in situ reporter) PMID:15338614
- T28C6.7: (larva Ce, in situ reporter) PMID:15338614; (adult Ce, in situ reporter) PMID:15338614
- lim-9: (Nematoda Life Stage, immunohistochemistry) PMID:19244614; (Nematoda Life Stage, immunohistochemistry) PMID:17761533
- fre-1: (Nematoda Life Stage, in situ reporter) PMID:12871939; (L2 larva Ce, RT-PCR) PMID:12871939; 6 more
- ZK632.4: (larva Ce, in situ reporter) PMID:15338614; (adult Ce, in situ reporter) PMID:15338614
- air-2: (Nematoda Life Stage, immunohistochemistry) PMID:9852156; (Nematoda Life Stage, immunohistochemistry) PMID:19696886; 5 more
- sec-22: (larva Ce, in situ reporter) PMID:15338614; (Nematoda Life Stage, in situ reporter) PMID:27974622; 1 more
- mom-4: (Nematoda Life Stage, in situ reporter) PMID:21611156
- cbd-1: (Nematoda Life Stage, in situ reporter) PMID:20971008; (embryo Ce, in situ reporter) PMID:30120927; 2 more
- F54G2.1: (larva Ce, in situ reporter) PMID:15338614; (adult Ce, in situ reporter) PMID:15338614
- acr-16: (embryo Ce, in situ reporter) PMID:15917232; (Nematoda Life Stage, in situ reporter) PMID:15944127; 2 more
- glb-5 (Globin domain-containing protein): (Nematoda Life Stage, in situ reporter) PMID:25505325
- spe-12: (adult Ce, immunohistochemistry) PMID:10224255; (Nematoda Life Stage, immunohistochemistry) PMID:10224255
- nft-1: (adult Ce, in situ reporter) PMID:15338614; (larva Ce, in situ reporter) PMID:15338614
- degt-1: (Nematoda Life Stage, in situ reporter) PMID:20512132; (Nematoda Life Stage, in situ reporter) PMID:31735664
- bbs-5 (BBSome complex member bbs-5): (L2 larva Ce, in situ reporter) PMID:11997343; (Nematoda Life Stage, in situ reporter) PMID:15137946; 7 more
- zyg-9: (Nematoda Life Stage, immunohistochemistry) PMID:9606208
- dsl-2: (adult Ce, in situ reporter) PMID:19564624
- plx-1: (L4 larva Ce, in situ reporter) PMID:15073148; (L4 larva Ce, in situ reporter) PMID:11959816; 19 more
- zig-3: (postembryonic Ce, in situ reporter) PMID:11809975
- sru-31: (adult Ce, in situ reporter) PMID:15338614; (larva Ce, in situ reporter) PMID:15338614
- gtf-2H5: (Nematoda Life Stage, expression assay) PMID:34824371
- mir-50: (L3 larva Ce, RT-PCR) PMID:23599497; (embryo Ce, RT-PCR) PMID:23599497; 10 more
- msp-38: (Nematoda Life Stage, immunohistochemistry) PMID:15975936
- flp-3: (Nematoda Life Stage, in situ reporter) PMID:34465863; (Nematoda Life Stage, immunohistochemistry) PMID:12657671; 1 more
- pgp-10: (adult Ce, in situ reporter) PMID:15338614; (larva Ce, in situ reporter) PMID:15338614
- mfb-1: (L3 larva Ce, in situ reporter) PMID:15507120; (L4 larva Ce, in situ reporter) PMID:15507120; 7 more
- adt-2: (L2 larva Ce, in situ reporter) PMID:21256840; (adult Ce, in situ reporter) PMID:21256840; 3 more
- vps-51: (Nematoda Life Stage, in situ reporter) PMID:21613545
- syp-4: (Nematoda Life Stage, immunohistochemistry) PMID:19798442
- jmjd-3.1: (Nematoda Life Stage, in situ reporter) PMID:25124442
- rap-1: (Nematoda Life Stage, in situ reporter) PMID:26044593; (larva Ce, in situ reporter) PMID:15338614; 2 more
- sqt-1: (L2 larva Ce, northern) PMID:8174767; (adult Ce, northern) PMID:8174767; 13 more
- him-3: (Nematoda Life Stage, immunohistochemistry) PMID:10485848; (Nematoda Life Stage, in situ reporter) PMID:17304241; 1 more
- copd-1: (larva Ce, in situ reporter) PMID:15338614; (adult Ce, in situ reporter) PMID:15338614
- msp-113: (Nematoda Life Stage, immunohistochemistry) PMID:15975936
- let-19: (L1 larva Ce, in situ reporter) PMID:15790964; (L1 larva Ce, in situ reporter) PMID:15073178; 12 more
- octr-1: (larva Ce, in situ reporter) PMID:15338614; (adult Ce, in situ reporter) PMID:15338614
- spat-3: (adult Ce, in situ reporter) PMID:15338614; (larva Ce, in situ reporter) PMID:15338614; 1 more
- mlt-4: (Nematoda Life Stage, expression assay) PMID:27799278
- rsks-1: (adult Ce, in situ reporter) PMID:11997343; (embryo Ce, in situ reporter) PMID:11997343; 6 more
- ppm-1.G: (adult Ce, RNA in situ) PMID:16854972; (larva Ce, in situ reporter) PMID:15338614
- msp-142: (Nematoda Life Stage, immunohistochemistry) PMID:15975936
- acbp-6: (adult Ce, in situ reporter) PMID:15338614; (larva Ce, in situ reporter) PMID:15338614
- F39H11.1: (adult Ce, in situ reporter) PMID:15338614; (larva Ce, in situ reporter) PMID:15338614
- mvk-1: (adult Ce, in situ reporter) PMID:15338614; (larva Ce, in situ reporter) PMID:15338614; 1 more
- nhr-154: (L3 larva Ce, RT-PCR) PMID:20460175; (2-fold embryo Ce, in situ reporter) PMID:20460175; 12 more
- rpb-2: (adult Ce, in situ reporter) PMID:15338614; (larva Ce, in situ reporter) PMID:15338614
- famk-1 (Extracellular serine/threonine protein kinase CeFam20): (Nematoda Life Stage, in situ reporter) PMID:31541016; (embryo Ce, immunohistochemistry) PMID:31541016
- F09C8.2: (embryo Ce, in situ reporter) PMID:11997343
- frg-1: (Nematoda Life Stage, immunohistochemistry) PMID:20215405
- tag-278: (L2 larva Ce, in situ reporter) PMID:17848203; (L4 larva Ce, in situ reporter) PMID:17848203; 3 more
- mir-124: (adult Ce, RT-PCR) PMID:23599497; (L2 larva Ce, RT-PCR) PMID:23599497; 17 more
- atgl-1: (Nematoda Life Stage, in situ reporter) PMID:20176933; (adult Ce, in situ reporter) PMID:15338614; 1 more
- mlt-11: (L1 larva Ce, in situ reporter) PMID:16122351; (embryo Ce, in situ reporter) PMID:16122351; 3 more
- gop-1: (Nematoda Life Stage, in situ reporter) PMID:28424218
- srx-102: (larva Ce, in situ reporter) PMID:15338614; (adult Ce, in situ reporter) PMID:15338614
- npr-12: (Nematoda Life Stage, in situ reporter) PMID:29301098
- ddo-2: (L2 larva Ce, in situ reporter) PMID:22393259; (3-fold embryo Ce, in situ reporter) PMID:22393259; 8 more
- ins-3: (adult Ce, in situ reporter) PMID:11274053; (L1-L2 lethargus Ce, in situ reporter) PMID:25128585; 5 more
- pst-1: (2-fold embryo Ce, in situ reporter) PMID:19920077; (adult Ce, in situ reporter) PMID:19920077; 8 more
- cwn-2: (larva Ce, in situ reporter) PMID:20711352; (2-fold embryo Ce, in situ reporter) PMID:19855022; 24 more
- lpr-4: (L4 larva Ce, RNA in situ) PMID:15987632; (L3 larva Ce, RNA in situ) PMID:15987632
- ogt-1: (Nematoda Life Stage, expression assay) PMID:31088904; (Nematoda Life Stage, expression assay) PMID:33006972; 2 more
- nra-1: (Nematoda Life Stage, in situ reporter) PMID:15990870
- nhr-82: (all stages Ce, in situ reporter) PMID:10545240
- hip-1: (Nematoda Life Stage, in situ reporter) PMID:21611156; (adult Ce, in situ reporter) PMID:21611156; 3 more
- pyp-1: (Nematoda Life Stage, in situ reporter) PMID:17981157; (L4 larva Ce, in situ reporter) PMID:17981157; 4 more
- cht-1: (L1 larva Ce, western) PMID:11535590; (adult Ce, western) PMID:11535590; 6 more
- his-24: (Nematoda Life Stage, in situ reporter) PMID:22901814; (Nematoda Life Stage, immunohistochemistry) PMID:19380489; 7 more
- K11H12.7: (2-fold embryo Ce, in situ reporter) PMID:20226563; (fully-elongated embryo Ce, in situ reporter) PMID:20226563; 1 more
- ceh-39: (Nematoda Life Stage, immunohistochemistry) PMID:17720939; (L1 larva Ce, in situ reporter) PMID:17244357; 9 more
- spg-20: (adult Ce, in situ reporter) PMID:15338614; (larva Ce, in situ reporter) PMID:15338614
- npp-2: (Nematoda Life Stage, in situ reporter) PMID:27623381
- cpd-1: (larva Ce, in situ reporter) PMID:15338614; (adult Ce, in situ reporter) PMID:15338614
- madd-3: (Nematoda Life Stage, in situ reporter) PMID:27123983; (L2 larva Ce, in situ reporter) PMID:17848203; 5 more
- gly-19: (L4 larva Ce, in situ reporter) PMID:11744632; (adult Ce, in situ reporter) PMID:11744632; 4 more
- unc-11: (Nematoda Life Stage, expression assay) PMID:33937722
- egl-21 (Carboxypeptidase E): (Nematoda Life Stage, in situ reporter) PMID:12657671
- cyk-1: (Nematoda Life Stage, in situ reporter) PMID:27697907; (Nematoda Life Stage, in situ reporter) PMID:22753896; 3 more
- lnp-1: (fully-elongated embryo Ce, in situ reporter) PMID:18279315; (Nematoda Life Stage, in situ reporter) PMID:18279315; 10 more
- mir-46: (L2 larva Ce, northern) PMID:12672692; (fully-elongated embryo Ce, in situ reporter) PMID:18981266; 10 more
- gon-14: (L4 larva Ce, in situ reporter) PMID:16322520; (L2 larva Ce, in situ reporter) PMID:16322520; 8 more
- wdr-46: (fully-elongated embryo Ce, in situ reporter) PMID:22240150; (L4 larva Ce, in situ reporter) PMID:22240150; 2 more
- nlp-1: (all stages Ce, in situ reporter) PMID:11717458
- C25E10.12: (larva Ce, in situ reporter) PMID:15338614; (adult Ce, in situ reporter) PMID:15338614
- ztf-30 (Zinc finger transcription factor family protein 30): (Nematoda Life Stage, in situ reporter) PMID:22901814
- dim-1: (Nematoda Life Stage, in situ reporter) PMID:12663531; (1.5-fold embryo Ce, in situ reporter) PMID:12663531; 8 more
- kin-23: (L4 larva Ce, northern) PMID:9731193; (L2 larva Ce, northern) PMID:9731193; 2 more
- dhs-31: (L3 larva Ce, in situ reporter) PMID:11997343; (L1 larva Ce, in situ reporter) PMID:11997343; 7 more
- pdf-2: (L2 larva Ce, in situ reporter) PMID:19686386; (adult Ce, in situ reporter) PMID:19686386; 4 more
- rig-3: (Nematoda Life Stage, in situ reporter) PMID:21745641; (Nematoda Life Stage, in situ reporter) PMID:28515212
- mcm-4: (Nematoda Life Stage, immunohistochemistry) PMID:21146520; (all stages Ce, immunohistochemistry) PMID:21146520
- kin-15: (Nematoda Life Stage, in situ reporter) PMID:8413302; (postembryonic Ce, in situ reporter) PMID:8413302
- acl-2: (adult Ce, in situ reporter) PMID:15338614; (larva Ce, in situ reporter) PMID:15338614
- apr-1: (Nematoda Life Stage, in situ reporter) PMID:17276345; (Nematoda Life Stage, in situ reporter) PMID:26358719; 4 more
- lrp-1: (Nematoda Life Stage, in situ reporter) PMID:23242996; (Nematoda Life Stage, in situ reporter) PMID:32069276; 8 more
- mtm-5: (adult Ce, in situ reporter) PMID:15338614
- dcs-1: (L1 larva Ce, RT-PCR) PMID:12871939; (embryo Ce, RT-PCR) PMID:12871939; 6 more
- lpd-2: (fully-elongated embryo Ce, in situ reporter) PMID:17244357; (L4 larva Ce, in situ reporter) PMID:17244357; 4 more
- daf-22: (adult Ce, in situ reporter) PMID:19174521; (L4 larva Ce, in situ reporter) PMID:19174521; 6 more
- prx-1: (L1 larva Ce, northern); (L4 larva Ce, northern); 4 more
- mir-270 (ncRNA): (L1 larva Ce, RT-PCR) PMID:23599497; (L1 larva Ce, in situ reporter) PMID:18981266; 9 more
- nhr-150: (L3 larva Ce, in situ reporter) PMID:17244357; (L2 larva Ce, in situ reporter) PMID:17244357; 4 more
- msp-51: (Nematoda Life Stage, immunohistochemistry) PMID:15975936
- glf-1: (L3 larva Ce, in situ reporter) PMID:19751718; (L4 larva Ce, RNA in situ) PMID:15987632; 7 more
- let-99: (Nematoda Life Stage, immunohistochemistry) PMID:12223405; (Nematoda Life Stage, in situ reporter) PMID:17189697; 1 more
- msp-40: (Nematoda Life Stage, immunohistochemistry) PMID:15975936
- mir-53 (ncRNA): (L4 larva Ce, northern) PMID:12672692; (L2 larva Ce, in situ reporter) PMID:18981266; 16 more
- scc-1: (Nematoda Life Stage, immunohistochemistry) PMID:25171895; (elongating embryo Ce, immunohistochemistry) PMID:12808038; 11 more
- nhx-9: (Nematoda Life Stage, in situ reporter) PMID:12021279; (larva Ce, in situ reporter) PMID:12021279
- Y41D4A.4: (adult Ce, in situ reporter) PMID:15338614; (larva Ce, in situ reporter) PMID:15338614
- prg-2 (pseudo): (L4 larva Ce, RT-PCR) PMID:18571451; (L1 larva Ce, RT-PCR) PMID:18571451; 3 more
- msd-3: (Nematoda Life Stage, immunohistochemistry) PMID:15975936
- ceh-6: (adult Ce, in situ reporter) PMID:17244357; (L1 larva Ce, immunohistochemistry) PMID:11171402; 10 more
- ZK813.3: (L3 larva Ce, in situ reporter) PMID:11997343; (L4 larva Ce, in situ reporter) PMID:11997343; 2 more
- sem-5: (L4 larva Ce, in situ reporter) PMID:16495308; (Nematoda Life Stage, expression assay) PMID:27780040; 5 more
- ubxn-6: (L2 larva Ce, RT-PCR) PMID:17498661; (embryo Ce, RT-PCR) PMID:17498661; 7 more
- unc-70: (larva Ce, in situ reporter) PMID:15338614; (Nematoda Life Stage, in situ reporter) PMID:30091661; 3 more
- nhr-73: (fully-elongated embryo Ce, in situ reporter) PMID:17244357; (L2 larva Ce, in situ reporter) PMID:17244357; 5 more
- mir-262: (L1 larva Ce, RT-PCR) PMID:23599497; (L2 larva Ce, RT-PCR) PMID:23599497; 4 more
- pup-2: (Nematoda Life Stage, in situ reporter) PMID:30305273
- nra-2: (Nematoda Life Stage, in situ reporter) PMID:19609303
- nhr-79 (Nuclear hormone receptor family member nhr-79;Nuclear receptor domain-containing protein): (L1 larva Ce, in situ reporter) PMID:11997343; (adult Ce, in situ reporter) PMID:11997343; 5 more
- lonp-2: (L4 larva Ce, in situ reporter) PMID:11997343; (adult Ce, in situ reporter) PMID:11997343; 5 more
- xnp-1: (L1 larva Ce, in situ reporter) PMID:15649460; (L1 larva Ce, in situ reporter) PMID:15328017; 16 more
- pign-1: (Nematoda Life Stage, in situ reporter) PMID:27980068
- snx-3: (Nematoda Life Stage, in situ reporter) PMID:25775511
- vdac-1: (adult Ce, in situ reporter) PMID:15338614; (Nematoda Life Stage, in situ reporter) PMID:26223767; 5 more
- lec-3 (32 kDa beta-galactoside-binding lectin lec-3;Galectin;gaLECtin): (Nematoda Life Stage, in situ reporter) PMID:21611156
- swan-2: (larva Ce, in situ reporter) PMID:15338614; (adult Ce, in situ reporter) PMID:15338614
- tba-5: (Nematoda Life Stage, in situ reporter) PMID:21642982
- msp-152: (Nematoda Life Stage, immunohistochemistry) PMID:15975936
- hpk-1: (Nematoda Life Stage, in situ reporter) PMID:23904186; (Nematoda Life Stage, in situ reporter) PMID:29036198; 3 more
- nprl-3: (all stages Ce, in situ reporter) PMID:23705068
- cah-4: (L4 larva Ce, in situ reporter) PMID:19648295; (L2 larva Ce, in situ reporter) PMID:19648295; 12 more
- dhp-2: (fully-elongated embryo Ce, in situ reporter) PMID:11167013; (2-fold embryo Ce, RNA in situ) PMID:11167013; 10 more
- ifa-3: (embryo Ce, in situ reporter) PMID:11427699; (larva Ce, in situ reporter) PMID:11427699

Structure: C. elegans anatomical entity
An anatomical entity of the nematode Caenorhabditis elegans.
Identifier: WBbt:0000100
Child terms with annotated genes: Cell (4923); Functional system (5725); Anatomy (5205); Nucleus (8)
